Gene set: Generalized convulsive epilepsy
Species: Homo sapiens
Database: Enrichr library PheWeb 2019
Set type: genes mapped to variants associated with a trait
Resource: http://pheweb.sph.umich.edu/

Genes (19):
CHMP4C, DIPK1C, EPHA7, LDB2, LMO7, MAGI3, MBTPS2, PHTF1, PITRM1, PNPLA3, PTPRT, RESF1, RP1-27O5.3, RP11-408E5.4, SNX16, SOD2, STARD13, UBE3B, ZBTB8A
